GTP 3',8'-cyclase activity
Canis lupus familiaris, Gene Ontology annotations

Catalysis of the reaction: GTP=(8S)-3',8-cyclo-7,8-dihydroguanosine 5'-triphosphate.

Identifier: GO:0061798
Parent terms: is a carbon-carbon lyase activity
Aspect: molecular function
Evidence codes: IEA electronic annotation

Genes annotated directly (1):
- MOCS1 (molybdenum cofactor synthesis 1): enables, IEA
